# Abnormal CSF lactate concentration

Organism: Homo sapiens
Source: Human Phenotype Ontology gene annotations

Abnormal concentration of lactate in the cerebrospinal fluid.

Genes with this phenotype in their diseases (1):
- DNM1L (dynamin 1L): encephalopathy, lethal, due to defective mitochondrial peroxisomal fission 1 (OMIM:614388, 1/1)

Further genes annotated to more specific terms (126):
AIFM1 ALDH4A1 ATP5PO ATPAF2 BOLA3 CLPB COA8 COQ8A COX10 COX11 COX14 COX15 COX20 COX4I1 COX6B1 COX8A COXFA4 DARS2 ECHS1 FARS2 FASTKD2 FASTKD5 FDXR FOXRED1 GFM1
GFM2 GLRX5 HMBS HPDL HSD17B10 HTRA2 IARS2 IBA57 ISCA2 LONP1 LRPPRC LYRM4 LYRM7 MDH2 MECP2 MPV17 MRPS34 MT-ATP6 MT-CO1 MT-CO2 MT-CO3 MT-ND1 MT-ND2 MT-ND3 MT-ND4
MT-ND5 MT-ND6 MT-TF MT-TH MT-TK MT-TL1 MT-TN MT-TQ MT-TS1 MT-TS2 MT-TV MT-TW MTFMT NADK2 NARS2 NAXD NAXE NDUFA1 NDUFA10 NDUFA11 NDUFA12 NDUFA6 NDUFA8 NDUFA9 NDUFAF1
NDUFAF2 NDUFAF3 NDUFAF4 NDUFAF5 NDUFAF8 NDUFB10 NDUFB11 NDUFB3 NDUFB8 NDUFB9 NDUFS1 NDUFS2 NDUFS3 NDUFS4 NDUFS6 NDUFS7 NDUFS8 NDUFV1 NDUFV2 NFU1 NUBPL OPA1 PDHA1 PDHX PET100
PET117 PNPT1 RARS2 RMND1 RRM2B SCO1 SCO2 SLC13A3 SLC25A19 SLC25A4 SLC2A1 SLC31A1 SLC39A8 SUCLA2 SUCLG1 SURF1 TACO1 TIMM50 TIMMDC1 TMEM126B TPK1 TRAPPC12 TRMT10C TXN2 UQCC2
UQCC3

Identifier: HP:0030085
Synonyms: Abnormal CSF lactate level
Parent terms: is a Abnormal CSF metabolite concentration
Child terms with annotated genes: Increased CSF lactate (127)
